spermatogenic failure 38
Mus musculus, Rat Genome Database disease ontology annotations

A spermatogenic failure characterized by multiple morphologic abnormalities of the flagella resulting in infertility and asthenoteratozoospermia that has material basis in homozygous or compound heterozygous mutation in the ARMC2 gene on chromosome 6q21.

Identifier: DOID:0111919
Synonyms: ARMC2-RELATED DISORDER; SPGF38
Parent terms: is a autosomal recessive disease; is a spermatogenic failure
Evidence codes: IAGP association of genotype and phenotype; ISO sequence orthology

Genes annotated directly (1):
- Armc2 (armadillo repeat containing 2): IAGP from MouseDO; ISO from OMIM; ISO from ClinVar PMID:25741868
